Organism: Homo sapiens
Source: Harmonizome dataset HMDB Metabolites of Enzymes
Set type: metabolite
Association: protein-metabolite associations by manual literature curation
Measurement: association by literature curation

Genes (34):
- APOA1 (apolipoprotein A1)
- APOA4 (apolipoprotein A4)
- APOA5 (apolipoprotein A5)
- APOB (apolipoprotein B)
- APOC3 (apolipoprotein C3)
- APOE (apolipoprotein E)
- CD36 (CD36 molecule (CD36 blood group))
- CEL (carboxyl ester lipase)
- CES1 (carboxylesterase 1)
- CETP (cholesteryl ester transfer protein)
- CPT1A (carnitine palmitoyltransferase 1A)
- CPT1B (carnitine palmitoyltransferase 1B)
- CPT2 (carnitine palmitoyltransferase 2)
- DGAT1 (diacylglycerol O-acyltransferase 1)
- DGAT2 (diacylglycerol O-acyltransferase 2)
- LIPA (lipase A, lysosomal acid type)
- LIPC (lipase C, hepatic type)
- LIPE (lipase E, hormone sensitive type)
- LIPF (lipase F, gastric type)
- LIPG (lipase G, endothelial type)
- LPL (lipoprotein lipase)
- MGLL (monoglyceride lipase)
- MOGAT1 (monoacylglycerol O-acyltransferase 1)
- MOGAT2 (monoacylglycerol O-acyltransferase 2)
- MOGAT3 (monoacylglycerol O-acyltransferase 3)
- MTTP (microsomal triglyceride transfer protein)
- P4HB (prolyl 4-hydroxylase subunit beta)
- PLB1 (phospholipase B1)
- PNLIP (pancreatic lipase)
- PNLIPRP1 (pancreatic lipase related protein 1)
- PNLIPRP2 (pancreatic lipase related protein 2 (gene/pseudogene))
- PNPLA3 (patatin like domain 3, 1-acylglycerol-3-phosphate O-acyltransferase)
- PNPLA4 (patatin like domain 4, phospholipase and triacylglycerol lipase)
- SLC27A1 (solute carrier family 27 member 1)

Gene set: TG(22:0/22:5(7Z,10Z,13Z,16Z,19Z)/18:2(9Z,12Z))
Link: http://www.hmdb.ca/metabolites/HMDB46941
